# racemase and epimerase activity, acting on carbohydrates and derivatives

Organism: Schizosaccharomyces pombe
Source: Gene Ontology annotations
Aspect: molecular function
Evidence codes: IEA electronic annotation; ISS sequence or structural similarity

Catalysis of a reaction that alters the configuration of one or more chiral centers in a carbohydrate molecule.

Genes annotated directly (2):
- pgi1 (glucose-6-phosphate isomerase): enables, ISS
- rpe1 (ribulose phosphate 3-epimerase): enables, IEA

Further genes annotated to more specific terms (2):
gal10 uge1

Identifier: GO:0016857
Parent terms: is a racemase and epimerase activity
Child terms with annotated genes: UDP-glucose 4-epimerase activity (2); aldose 1-epimerase activity (1); D-ribulose-phosphate 3-epimerase activity (1); glucose-6-phosphate 1-epimerase activity (1)
